Gene list: OLL(WBbt:0006847)
Species: Caenorhabditis elegans
Database: WormEnrichr library Anatomic Associations WormBase 2018
Set type: genes associated with an anatomical structure

Genes (40):
ace-1, arl-13, arl-6, atg-18, bbs-5, C33A12.4, casy-1, che-13, che-2, clc-6, coel-1, dop-6, dylt-2, eat-4, efn-2, egl-3, flp-3, goa-1, grd-8, hecw-1, idpp-1, jbts-14, let-756, madd-4, myrf-1,
nphp-1, nphp-4, osm-5, paqr-1, pdfr-1, ric-4, ser-2, sox-2, tub-1, uig-1, unc-103, unc-5, unc-7, unc-9, vab-3
